Organism: Mus musculus
Source: Enrichr library ChEA 2022
Set type: target genes near binding peaks of a transcription factor in ChIP experiments
Resource: https://maayanlab.cloud/chea3/

Genes (128):
- Acsl3 (acyl-CoA synthetase long-chain family member 3)
- Amdhd2 (amidohydrolase domain containing 2)
- Anln (anillin, actin binding protein)
- Arhgap22 (Rho GTPase activating protein 22)
- Arid3b (AT-rich interaction domain 3B)
- Arid5b (AT-rich interaction domain 5B)
- Arl9 (ADP-ribosylation factor-like 9)
- Arpp21 (cyclic AMP-regulated phosphoprotein, 21)
- Atf5 (activating transcription factor 5)
- Atn1 (atrophin 1)
- Atp13a2 (ATPase type 13A2)
- Atp1a3 (ATPase, Na+/K+ transporting, alpha 3 polypeptide)
- Aurkc (aurora kinase C)
- Bccip (BRCA2 and CDKN1A interacting protein)
- Bola3 (bolA family member 3)
- Brd2 (bromodomain containing 2)
- Brsk1 (BR serine/threonine kinase 1)
- Cbx7 (chromobox 7)
- Ccdc7a (coiled-coil domain containing 7A)
- Cdc42bpb (CDC42 binding protein kinase beta)
- Cdk5rap2 (CDK5 regulatory subunit associated protein 2)
- Chm (CHM Rab escort protein)
- Chn1 (chimerin 1)
- Cpe (carboxypeptidase E)
- Cxxc4 (CXXC finger 4)
- Dcxr (dicarbonyl L-xylulose reductase)
- Dkkl1 (dickkopf-like 1)
- Dpp6 (dipeptidylpeptidase 6)
- Dpys (dihydropyrimidinase)
- Dynlrb2 (dynein light chain roadblock-type 2)
- DYNLT1
- Efcab5 (EF-hand calcium binding domain 5)
- Elavl4 (ELAV like RNA binding protein 4)
- Elovl6 (ELOVL fatty acid elongase 6)
- Fbf1 (Fas binding factor 1)
- Fbxo36 (F-box protein 36)
- Fdxr (ferredoxin reductase)
- Fgd5 (FYVE, RhoGEF and PH domain containing 5)
- Fgf12 (fibroblast growth factor 12)
- Foxred1 (FAD-dependent oxidoreductase domain containing 1)
- Fshb (follicle stimulating hormone beta)
- Gabbr1 (gamma-aminobutyric acid type B receptor subunit 1)
- Gkap1 (G kinase anchoring protein 1)
- Gpc2 (glypican 2 cerebroglycan)
- Gpm6a (glycoprotein m6a)
- Grb10 (growth factor receptor bound protein 10)
- Grin2d (glutamate receptor, ionotropic, NMDA2D (epsilon 4))
- Hapln4 (hyaluronan and proteoglycan link protein 4)
- Hrh4 (histamine receptor H4)
- Ift20 (intraflagellar transport 20)
- Ift54 (intraflagellar transport 54)
- Il4i1 (interleukin 4 induced 1)
- Itpr1 (inositol 1,4,5-trisphosphate receptor 1)
- Kctd15 (potassium channel tetramerisation domain containing 15)
- Khdrbs1 (KH domain containing, RNA binding, signal transduction associated 1)
- Klf7 (Kruppel-like transcription factor 7 (ubiquitous))
- Klhl26 (kelch-like 26)
- Lhx5 (LIM homeobox protein 5)
- Lmtk3 (lemur tyrosine kinase 3)
- Lnx1 (ligand of numb-protein X 1)
- Magea2 (MAGE family member A2)
- Magi2 (membrane associated guanylate kinase, WW and PDZ domain containing 2)
- Marcks (myristoylated alanine rich protein kinase C substrate)
- Mast1 (microtubule associated serine/threonine kinase 1)
- Mmp16 (matrix metallopeptidase 16)
- Mrps18b (mitochondrial ribosomal protein S18B)
- Mtus1 (mitochondrial tumor suppressor 1)
- Mycn (Mycn proto-oncogene, bHLH transcription factor)
- Myt1l (myelin transcription factor 1-like)
- Neu2 (neuraminidase 2)
- Nfkbib (nuclear factor of kappa light polypeptide gene enhancer in B cells inhibitor, beta)
- Nup62 (nucleoporin 62)
- Pdlim5 (PDZ and LIM domain 5)
- Pfkfb2 (6-phosphofructo-2-kinase/fructose-2,6-biphosphatase 2)
- Phldb2 (pleckstrin homology like domain, family B, member 2)
- Pirb (paired Ig-like receptor B)
- Pld3 (phospholipase D family member 3)
- Pon1 (paraoxonase 1)
- Ppia (peptidylprolyl isomerase A)
- Ppp1r10 (protein phosphatase 1, regulatory subunit 10)
- Prcp (prolylcarboxypeptidase (angiotensinase C))
- Prkar2a (protein kinase, cAMP dependent regulatory, type II alpha)
- Psmd8 (proteasome (prosome, macropain) 26S subunit, non-ATPase, 8)
- Ptpru (protein tyrosine phosphatase receptor type U)
- Pxdn (peroxidasin)
- Rab3c (RAB3C, member RAS oncogene family)
- Rgs2 (regulator of G-protein signaling 2)
- Rpl26 (ribosomal protein L26)
- Rtn1 (reticulon 1)
- Runx1t1 (RUNX1 translocation partner 1)
- Scml2 (Scm polycomb group protein like 2)
- Sema6a (sema domain, transmembrane domain (TM), and cytoplasmic domain, (semaphorin) 6A)
- Serpina10 (serine (or cysteine) peptidase inhibitor, clade A (alpha-1 antiproteinase, antitrypsin), member 10)
- Sfi1 (Sfi1 homolog, spindle assembly associated (yeast))
- Sirt2 (sirtuin 2)
- Slc17a6 (solute carrier family 17 (sodium-dependent inorganic phosphate cotransporter), member 6)
- Slc4a1ap (solute carrier family 4 (anion exchanger), member 1, adaptor protein)
- Snap25 (synaptosomal-associated protein 25)
- Srms (src-related kinase lacking C-terminal regulatory tyrosine and N-terminal myristylation sites)
- Srp9 (signal recognition particle 9)
- Ssbp3 (single-stranded DNA binding protein 3)
- Stag3 (STAG3 cohesin complex component)
- Stmn4 (stathmin-like 4)
- Tcf7l2 (transcription factor 7 like 2, T cell specific, HMG box)
- Tead2 (TEA domain family member 2)
- Tmed6 (transmembrane p24 trafficking protein 6)
- Tmem98 (transmembrane protein 98)
- Tnfaip1 (tumor necrosis factor, alpha-induced protein 1 (endothelial))
- Trib2 (tribbles pseudokinase 2)
- Trip12 (thyroid hormone receptor interactor 12)
- Trpm8 (transient receptor potential cation channel, subfamily M, member 8)
- Tsc22d1 (TSC22 domain family, member 1)
- Tsn (translin)
- Tubb2a (tubulin, beta 2A class IIA)
- Tubb2b (tubulin, beta 2B class IIB)
- Ubap2l (ubiquitin-associated protein 2-like)
- Ubash3a (ubiquitin associated and SH3 domain containing, A)
- Ubqln2 (ubiquilin 2)
- Ubtf (upstream binding transcription factor, RNA polymerase I)
- Ugt1a5 (UDP glucuronosyltransferase 1 family, polypeptide A5)
- Ugt1a9 (UDP glucuronosyltransferase 1 family, polypeptide A9)
- Upb1 (ureidopropionase, beta)
- Uros (uroporphyrinogen III synthase)
- Wdr13 (WD repeat domain 13)
- Wsb2 (WD repeat and SOCS box-containing 2)
- Zbtb38 (zinc finger and BTB domain containing 38)
- Zfp37 (zinc finger protein 37)
- Zwint (ZW10 interactor)

Gene list: NR4A2 19515692 ChIP-ChIP MN9D Mouse
Study: PMID:19515692
